microRNA set: FARSB
Species: Homo sapiens
Database: miEAA, NPInter mature

microRNAs (3):
- hsa-miR-100-5p
- hsa-miR-744-3p
- hsa-miR-193b-3p
